Transcription factor: KLF1 (KLF transcription factor 1) (part 2 of 5)
Species: Homo sapiens
Database: UniBind robust binding sites
Method: ChIP-seq peaks with a well-placed motif match, within 1000 bases of a transcription start site; from most of the collection's experiments

Genes with a site, most supported first, continued:
ZNF747, ZNF747-DT, ENSG00000261459, ZNF764, PRR14, ZNF629, CTF2P, FBXL19, FBXL19-AS1, SETD1A, AC135048.3, HSD3B7, AC135050.3, ZNF668, ZNF646, VKORC1, ENSG00000255439, BCKDK, PRSS8, FUS, PYCARD, PYCARD-AS1, AC026471.4, ARMC5, AC026471.1,
TGFB1I1, ENSG00000280132, RUSF1, RUSF1-DT, LOC100421259, VPS35, ORC6, HDIP1, PHKB, ITFG1, TENT4B, NKD1, NOD2, CYLD, CYLD-AS1, MIR3181, SALL1, LOC105371256, RBL2, AKTIP, LPCAT2, AMFR, MT2A, MT1F, MT1X,
ENSG00000259827, NUP93, NUP93-DT, HERPUD1, NLRC5, CPNE2, ENSG00000260148, PLLP, CCDC102A, KIFC3, USB1, ZNF319, MMP15, CFAP20, ENSG00000260927, CSNK2A2, CFAP263, NDRG4, SETD6, ENSG00000289004, ENSG00000260851, CMTM4, DYNC1LI2, DYNC1LI2-DT, NAE1,
PDP2, B3GNT9, TRADD, FBXL8, NOL3, MATCAP1, ELMO3, FBXL9P, TMEM208, LRRC36, KCTD19, TPPP3, ATP6V0D1, ATP6V0D1-DT, RIPOR1, AC027682.6, CTCF, LOC100505942, CARMIL2, THAP11, NUTF2, EDC4, PSKH1, ENSG00000261884, SLC12A4,
DPEP2, AC020978.4, PLA2G15, SLC7A6OS, PRMT7, SMPD3, AC099521.3, ZFP90, UTP4, CHTF8, DERPC, PDF, NIP7, COG8, NFAT5, MIR1538, NQO1, NQO1-DT, PDXDC2P-NPIPB14P, PDXDC2P, ENSG00000290709, PDPR, ST3GAL2, IL34, VAC14,
CMTR2, LOC102723786, ZNF19, MARVELD3, AC009097.4, ATXN1L, ENSG00000279592, ZNF821, IST1, DHX38, TXNL4B, LINC01572, PSMD7, PSMD7-DT, AC009053.2, PDPR2P, GLG1, WDR59, AC099508.1, LDHD, BCAR1, TMEM170A, ENSG00000261717, GABARAPL2, WWOX,
CDYL2, CMC2, CENPN, ENSG00000286221, GCSH, ENSG00000260643, ENSG00000284512, HSBP1, CDH13-AS2, ENSG00000288849, OSGIN1, MBTPS1, ENSG00000260018, MEAK7, USP10, KIAA0513, ENSG00000289551, GSE1, CLMB, COX4I1, EMC8, FOXF1, FENDRR, FBXO31, MAP1LC3B,
JPH3, LOC124903750, KLHDC4, AC126696.1, MIR6775, SLC7A5-AS1, AC134312.4, ZC3H18, ENSG00000289151, CYBA, MVD, SNAI3-AS1, RNF166, ENSG00000224888, APRT, LOC101927793, ANKRD11-AS2, ANKRD11, ENSG00000287351, RNU6-430P, ENSG00000197912, CHMP1A, SPATA33, CDK10, LINC02166,
SPIRE2, TCF25, MC1R, TUBB3, AC092143.2, DBNDD1, DRC4, URAHP, DOC2B, TLCD3A, ENSG00000262434, NXN, CRK, MYO1C, RILP, TLCD2, MIR22HG, WDR81, DPH1, MIR212, MIR132, SMG6, SRR, CLUH, AC005696.1,
CCDC92B, RAP1GAP2, CTNS, SHPK, ENSG00000262304, NCBP3, CAMKK1, P2RX1, ATP2A3, ARRB2, MED11, AC091153.4, ENSG00000280254, PSMB6, PLD2, MINK1, CHRNE, SPAG7, AC004771.4, CAMTA2, AC004771.3, ENSG00000262678, KIF1C, RABEP1, WSCD1,
AC027763.2, BACC1, BCL6B, SLC16A13, SLC16A11, DLG4, ACADVL, GABARAP, ENSG00000279641, CLDN7, SLC2A4, YBX2, EIF5A, NEURL4, ENSG00000224647, ACAP1, KCTD11, TNK1, PLSCR3, NLGN2, TMEM256, ENSG00000262481, TMEM102, CHRNB1, ZBTB4,
ENSG00000181222, TNFSF12, TNFSF12-TNFSF13, EIF4A1, ENSG00000264772, SNORA48, ATP1B2, WRAP53, EFNB3, DNAH2, ENSG00000288748, ENSG00000288929, RNF227, CNTROB, TRAPPC1, ENSG00000279174, ALOX12B, MIR4314, ENSG00000288993, VAMP2, ENSG00000263620, TMEM107, ENSG00000266824, LINC00324, CTC1,
RANGRF, SLC25A35, ARHGEF15, KRABD2, AC135178.4, RPL26, ENSG00000263809, ENSG00000288750, NDEL1, MYH10, USP43, AC118755.2, GAS7, AC005291.2, TMEM220, TMEM220-AS1, ENSG00000285220, AC015908.2, ENSG00000289964, MYOCD, ARHGAP44-AS1, ELAC2, HS3ST3A1, PMP22, TTC19,
ZSWIM7, UBB, LRRC75A, ZNF624, AC098850.2, LINC03227, AC104024.3, PLD6, FLCN, ENSG00000264187, AC055811.3, RASD1, PEMT, AC020558.1, DRC3, TOM1L2, MIEF2, PRPSAP2, SACK1G, ENSG00000262074, EPN2, B9D1, MAPK7, ALDH3A1, AKAP10,
SPECC1, SPECC1-DT, TMEM11, TMEM11-DT, ENSG00000289453, WSB1, MIR4522, LINC03146, KSR1, NOS2, LYRM9, ENSG00000266202, PYY2, TNFAIP1, IFT20, POLDIP2, VMA12, ENSG00000258924, SARM1, SLC46A1, UNC119, ALDOC, SPAG5, ENSG00000227543, BLTP2,
PROCA1, TLCD1, AC010761.6, TRAF4, AC010761.2, FAM222B, FLOT2, AC024267.6, SEZ6, ENSG00000263709, MYO18A, TAOK1, AC068025.1, MIR4523, AC104564.4, CORO6, ENSG00000263370, SSH2, AC023389.1, AC011840.3, ENSG00000279431, AC005562.1, ENSG00000248121, ENSG00000290395, ADAP2,
AC026620.1, PSMD11, CDK5R1, AC079336.1, AC079336.4, ENSG00000279781, MYO1D, MYO1D-DT, LIG3, AP2B1, MMP28, PIGW, MYO19, GGNBP2, ENSG00000275613, ACACA, TADA2A, SYNRG, AC243585.2, AC243571.2, DDX52, NPEPPSP1, MRPL45, LOC100287808, PCGF2,
PIP4K2B, LASP1, LRRC37A11P, ENSG00000266013, RDM1P5, CACNB1, STAC2, FBXL20, AC005288.1, NEUROD2, STARD3, PNMT, MIEN1, GRB7, ENSG00000265799, MED24, MSL1, CASC3, RARA, KRT15, KRT19, EIF1, GAST, JUP, P3H4,
FKBP10, NT5C3B, ACLY, CNP, NKIRAS2, DNAJC7, C17orf113, KCNH4, STAT3, CAVIN1, NAGLU, ENSG00000266929, MLX, EZH1, BECN1, PSME3, MIR6781, PTGES3L-AARSD1, RUNDC1, PTGES3L, VAT1, LINC00910, ENSG00000288909, ARL4D, ETV4,
DUSP3, MPP3, MPP2, TMEM101, HDAC5, TMUB2, ASB16-AS1, ATXN7L3, ATXN7L3-AS1, UBTF, RUNDC3A, SLC25A39, FZD2, MEIOC, CCDC43, ENSG00000279879, GJC1, C1QL1, HEXIM2, ENSG00000224505, FMNL1, ENSG00000267121, ENSG00000233483, ENSG00000267278, MAP3K14,
ARHGAP27, PLEKHM1, CRHR1, KANSL1, KANSL1-AS1, WNT9B, RPRML, ENSG00000291209, ENSG00000262879, CDC27, ENSG00000228782, ENSG00000291120, KPNB1, SP6, SP2, ENSG00000264920, CDK5RAP3, NFE2L1, NFE2L1-DT, SNX11, HOXB3, ENSG00000244649, LINC03057, TTLL6, UBE2Z,
ENSG00000248278, IGF2BP1, AC091133.3, FLJ40194, NXPH3, SPOP, SLC35B1, AC015795.1, FAM117A, DLX4, ITGA3, PICART1, PDK2, ENSG00000250282, SGCA, TMEM92, MRPL27, EME1, LRRC59, RSAD1, CACNA1G, LUC7L3, MIR8059, TOB1, TOB1-AS1,
AC005920.1, AC005920.3, NME2, MBTD1, UTP18, LINC02071, AC005823.1, TOM1L1, PCTP, AKAP1, AKAP1-DT, LOC101927557, MSI2-AS1, CUEDC1, ENSG00000264914, AC015813.4, VEZF1, ENSG00000280233, DYNLL2, DYNLL2-DT, SUPT4H1, RNF43, ENSG00000285897, MTMR4, ENSG00000289147,
TRIM37, LOC124904039, PRR11, SKA2, YPEL2, CLTC, AC091271.1, HEATR6, ENSG00000267416, WFDC21P, AC025048.7, AC025048.1, USP32, BCAS3, LINC02875, METTL2A, MARCHF10, MARCHF10-DT, ENSG00000265262, TANC2, AC005972.3, CYB561, ACE, KCNH6, MAP3K3,
STRADA, SMARCD2, ERN1, ENSG00000289957, SNORD104, SNHG25, SNORA50C, ENSG00000281311, POLG2, DDX5, CEP95, SMURF2, ENSG00000291117, LRRC37A3, AMZ2P1, GNA13, RGS9, CEP112, AC006947.1, CACNG4, ENSG00000289877, BPTF, KPNA2, AMZ2, AC005332.4,
ENSG00000290793, AC005332.1, SLC16A6, ARSG, WIPI1, FAM20A, ENSG00000227036, LINC02003, SLC39A11, COG1, GPRC5C, NHERF1, ENSG00000266036, MIR3615, NAT9, SLC38A12, FDXR, USH1G, OTOP2, ATP5PD, KCTD2, SLC16A5, ARMC7, NT5C, ENSG00000279035,
MRPS7, GGA3, MIF4GD, MIF4GD-DT, GRB2, ENSG00000265342, MIR3678, CASKIN2, LLGL2, RECQL5, SAP30BP, AC087749.2, GALK1, UNC13D, TRIM47, MRPL38, ACOX1, TEN1, TEN1-CDK3, SRP68, EXOC7, RNF157, PRPSAP1, SPHK1, AANAT,
UBE2O, RHBDF2, MXRA7, AC005837.4, JMJD6, METTL23, MFSD11, SRSF2, MIR636, LOC105371899, ENSG00000280122, SEC14L1, SEPTIN9, ENSG00000267506, TNRC6C, TMC6, TK1, AFMID, BIRC5, SOCS3, SOCS3-DT, ENSG00000267432, CYTH1, USP36, RBFOX3,
MIR4739, LINC02078, CBX2, CBX8, AC100791.2, EIF4A3, ENSG00000279259, ENDOV, RNF213-AS1, NPTX1, ENSG00000280351, BAIAP2, CEP131, TEPSIN, ENSG00000279187, ENSG00000185168, TMEM105, RENO1, AC110285.5, ACTG1, ENSG00000289182, AC139149.1, FAAP100, NPLOC4, TSPAN10,
MCRIP1, AC145207.2, ANAPC11, ALYREF, MAFG, MILIP, NOTUM, ASPSCR1, CENPX, RAC3, CCDC57, CSNK1D, ENSG00000287737, SECTM1, HEXD, OGFOD3, CYBC1, AC132938.6, NARF, NARF-AS2, FOXK2, WDR45B, ENSG00000279613, FN3KRP, TBCD,
QTGAL, METRNL, AC144831.1, USP14, COLEC12, TYMS, ENSG00000176912, AP001178.1, YES1, AP000894.4, MYL12A, AP005329.3, MYL12B, MYL12-AS1, LINC00667, ENSG00000264575, AP001496.2, ARHGAP28, ENSG00000266441, LINC00668, LAMA1, MTCL1, ANKRD12, NDUFV2-AS1, TWSG1,
TWSG1-DT, AP001033.3, RALBP1, AP005432.2, PPP4R1, CHMP1B, IMPA2, ENSG00000266955, AP005264.1, TUBB6, PRELID3A, PSMG2, SPIRE1, SEH1L, RNMT, MIMS1, ROCK1, ESCO1, ABHD3, MIB1, GATA6, GATA6-AS1, AC027449.1, CABLES1, RIOK3,
RMC1, NPC1, LAMA3, TTC39C, CABYR, OSBPL1A, IMPACT, KCTD1, AQP4, CDH2, DSC3, DSG2, AC021549.1, RNF125, ENSG00000263917, RNF138, ENSG00000265008, ENSG00000228835, ZNF24, ZNF396, INO80C, ENSG00000267140, ENSG00000289891, RMP24, ENSG00000278986,
RPRD1A, ELP2, SLC39A6, ENSG00000288917, ATP5F1A, HAUS1, ARK2C, AC018931.1, ENSG00000280212, IER3IP1, ENSG00000267228, SMAD2, ENSG00000286583, ENSG00000266905, DYM, ACAA2, SCARNA17, ENSG00000252139, ENSG00000267322, MYO5B, CXXC1, MAPK4, SMAD4, ENSG00000289868, MBD2,
POLI, ENSG00000277324, C18orf54, STARD6, CCDC68, TCF4, LOC105372126, FECH, NEDD4L, PMAIP1, PIGN, ZCCHC2, PHLPP1, KDSR, KDSR-DT, VPS4B, SERPINB5, SERPINB8, LOC105372165, TIMM21, FBXO15, CYB5A, CNDP2, ZNF516-AS1, ENSG00000278330,
GALR1, ATP9B, ENSG00000286186, CTDP1, CTDP1-DT, SLC66A2, TXNL4A, RBFA, AC090360.1, ADNP2, PARD6G, C2CD4C, SHC2, MADCAM1, CDC34, POLRMT, FGF22, RNF126, FSTL3, PALM, PTBP1, ELANE, CFD, AC005379.1, AC004528.1,
TMEM259, STK11, MIDN, PWWP3A, C19orf25, REEP6, PCSK4, PLK5, AC027307.1, ADAMTSL5, MEX3D, AC005256.1, ATP8B3, KLF16, ABHD17A, ADAT3, SCAMP4, MKNK2, IZUMO4, MOB3A, AP3D1, PLEKHJ1, MIR6789, SPPL2B, LSM7,
TIMM13, MIR7108, GADD45B, DIRAS1, AC006538.4, ZNF555, ZNF57, ENSG00000288906, TLE6, TLE2, TLE5, GNA15, SMIM24, FZR1, MFSD12, AC005786.2, CACTIN-AS1, CACTIN, TJP3, MATK, NMRK2, PIAS4, ZBTB7A, MAP2K2, SIRT6,
ANKRD24, YJU2, ENSG00000280247, FSD1, ENSG00000280239, PLIN5, TIPE1, MYDGF, DPP9-AS1, PLIN3, LOC105372253, TINCR, RPL36, HSD11B1L, MICOS13, NRTN, NDUFA11, VMAC, ENSG00000267314, ENSG00000267740, CAPS, AC104532.2, RFX2, ENSG00000267299, CLPP,
AC011491.3, GTF2F1, ENSG00000214347, MIR6790, KHSRP, SLC25A41, SLC25A23, TUBB4A, TNFSF9, SH2D3A, ZNF557, MBD3L3, INSR, ARHGEF18, ENSG00000267852, ENSG00000267952, MIR6792, STXBP2, AC008763.1, EVI5L, LRRC8E, SNAPC2, CTXN1, ENSG00000269139, FBN3,
AC022146.2, CD320, KANK3, RAB11B, MIR4999, RAB11B-AS1, HNRNPM, ENSG00000279827, ADAMTS10, ZNF558, MBD3L1, AC008734.2, ZNF699, ZNF562, FBXL12, LOC124900430, RPL10P15, UBL5, PIN1, PIN1-DT, COL5A3, SHFL, MIR4322, S1PR2, RAVER1,
AC114271.1, TYK2, CDC37, MIR1181, KEAP1, ATG4D, KRI1, SLC44A2, TMED1, C19orf38, CARM1, SMARCA4, KANK2, RAB3D, EPOR, ELAVL3, ZNF653, ENSG00000267477, ZNF441, ZNF700, ENSG00000267179, ZNF443, ENSG00000268870, ZNF709, ENSG00000269755,
DHPS, ENSG00000285589, TNPO2, TRIR, BEST2, HOOK2, RNASEH2A, MAST1, RTBDN, DNASE2, AC020934.2, SYCE2, MIR5695, CALR, GADD45GIP1, NACC1, ENSG00000267512, ENSG00000267598, YJU2B, ZSWIM4, BRME1, CC2D1A, DCAF15, PODNL1, RFX1,
AC022098.4, IL27RA, AC022098.2, PALM3, MIR1199, ENSG00000141858, ENSG00000267147, ENSG00000266913, ADGRE5, PTGER1, GIPC1, DNAJB1, ADGRE3, ZNF333, ADGRE2, HACL2, MIR6795, AKAP8, WIZ, CYP4F22, CYP4F3, CYP4F12, CLEC4OP, ENSG00000288618, ENSG00000280412,
RAB8A, AP1M1, AC020911.3, EPS15L1, ENSG00000289330, C19orf44, CALR3, CHERP, AC008764.6, AC008764.2, MED26, ENSG00000141979, TMEM38A, SMIM7, ENSG00000268790, SIN3B, MYO9B, HAUS8, OCEL1, DDA1, TMEM221, SLC27A1, PGLS, PGLS-DT, COLGALT1,
MAP1S, CCDC124, KCNN1, ARRDC2, MAST3, IFI30, PDE4C, JUND, MIR3188, LSM4, GDF15, MIR3189, SSBP4, AC010335.1, ELL, KXD1, UBA52, TMEM59L, KLHL26, SUGP2, ARMC6, SLC25A42, ENSG00000213999, ENSG00000064489, RFXANK,
BORCS8, GATAD2A, TSSK6, NDUFA13, ENSG00000258674, CILP2, PBX4, LPAR2, ENSG00000269107, ENSG00000283201, AC092329.4, LINC00662, LINC02987, ENSG00000283403, LOC100420587, VSTM2B, AC011474.2, C19orf12, ENSG00000289030, CCNE1, AC008507.2, TSHZ3, PDCD5, ENSG00000267475, TDRD12,
AC008736.2, CEBPA, CEBPA-DT, PEPD, CHST8, KCTD15, ENSG00000277013, ENSG00000289539, WTIP, ZNF599, ENSG00000269037, LINC00904, ZNF792, GRAMD1A, ENSG00000269303, SCN1B, DMKN, TMEM147, TMEM147-AS1, AD000090.1, UPK1A, APLP1, ENSG00000280194, ZFP82, ZNF790,
ZNF345, ENSG00000291239, ZNF793, ZNF793-AS1, C19orf33, AC005625.1, GGN, SPRED3, MAP4K1-AS1, CAPN12, FBXO17, AC011455.6, FBXO27, ENSG00000268510, TIMM50, DYRK1B, FBL, CCNP, PRX, NUMBL, EGLN2, CYP2S1, AXL, HNRNPUL1, CCDC97,
LOC105372401, TMEM91, B3GNT8, PCAT19, LYPD4, RABAC1, ZNF574, ENSG00000289115, POU2F2, ENSG00000254887, MIR4323, DEDD2, CIC, PAFAH1B3, PRR19, ETHE1, CADM4, ZNF180, PVR, APOE, RELB, ZNF296, ENSG00000267348, PPP1R37, NKPD1,
KLC3, PPP1R13L, POLR1G, FOSB, PPM1N, VASP, OPA3, EML2, EML2-AS1, QPCTL, SNRPD2, SIX5, CCDC61, IGFL4, LOC93429, IGFL2-AS1, HIF3A, ENSG00000269151, CCDC8, CALM3, PPP5D1P, PTGIR, DACT3, DACT3-AS1, SLC1A5,
AP2S1, NPAS1, CCDC9, INAFM1, DHX34, ENSG00000288827, SLC8A2, KPTN, ENSG00000268061, BICRA, AC010519.1, BICRA-AS2, SELENOW, CABP5, LIG1, ZSWIM9, ODAD1, SYNGR4, TMEM143, KCNJ14, CYTH2, LOC105372430, LMTK3, SULT2B1, SACK1E,
CA11, MAMSTR, FUT1, MIR6798, LHB, SAXO3, KCNA7, PPFIA3, AC011450.1, DKKL1, PTH2, SLC17A7, PIH1D1, ALDH16A1, FLT3LG, ENSG00000273189, RPS11, FCGRT, SCAF1, BCL2L12, IRF3, LOC105372435, MED25, PTOV1, PTOV1-AS1,
PNKP, TBC1D17, AKT1S1, IL4I1, NR1H2, POLD1, GARIN5A, EMC10, JOSD2, C19orf48P, KLK15, ENSG00000269495, KLK8, KLK11, ENSG00000269403, SPACA6, ZNF841, ZNF616, PPP2R1A, ZNF836, ENSG00000267827, AC010320.1, ZNF766, ZNF701, LOC137778871,
ZNF83, LOC122539214, ZNF611, ZNF28, ZNF888, ENSG00000269646, ZNF321P, ZNF816, ZNF816-ZNF321P, ZNF160, ZNF677, ZNF845, ZNF525, ZNF765, ZNF761, TPM3P9, ZNF331, MYADM, ENSG00000228323, PRKCG, MBOAT7, TSEN34, MIR4752, CDC42EP5, EPS8L1,
TNNT1, DNAAF3-AS1, DNAAF3, LOC124904795, SYT5, HSPBP1, COX6B2, TMEM190, UBE2S, ISOC2, ENSG00000279063, ZNF628, ENSG00000269859, NAT14, SBK2, ZNF524, FIZ1, ZNF784, CCDC106, EPN1, AC008735.2, ZNF787, ZSCAN5A, ZNF667-AS1, ZNF667,
ZNF471, ZFP28, ZFP28-DT, ZNF470, ZNF470-DT, ZNF71, ZIM2-AS1, ZNF805, ZNF304, AC005261.2, ZNF749, ZNF549, ZNF550, ZNF211, TPRG1LP1, ZNF776, ZNF417, ENSG00000269476, ZNF274, ZNF544, ENSG00000283515, ZNF8-ERVK3-1, ZNF8-DT, ZNF8, ZSCAN22,
LOC105372480, A1BG-AS1, ZNF497, ENSG00000252211, ENSG00000268230, ENSG00000269054, ZNF837, RNF225, ZNF584, ENSG00000232098, ZNF446, AC012313.7, ZBTB45, TMEM18, TMEM18-DT, RNASEH1, RNASEH1-DT, ENSG00000286905, COLEC11, KIDINS220, AC093904.1, ITGB1BP1, CPSF3, YWHAQ, TAF1B,
KLF11, RRM2, HPCAL1, LOC101929691, FLJ33534, CIMIP5, SLC66A3, ROCK2, LINC01376, MIR4757, SDC1, GDF7, FKBP1B, SF3B6, FAM228B, PFN4, ITSN2, NCOA1, CENPO, PTRHD1, ASXL2, KIF3C, RAB10, GAREM2, HADHA,
HADHB, KCNK3, KHK, SLC5A6, ATRAID, NRBP1, ENSG00000227938, WDR43, CLIP4, GALNT14, FEZ2, STRN, PRKD3-DT, CDC42EP3, CYP1B1, CYP1B1-AS1, ENSG00000271443, HNRNPLL, SRSF7, GEMIN6, PKDCC, COX7A2L, MTA3, AC010883.3, LINC01126,
LINC01833, ENSG00000274547, ENSG00000276670, AC009236.2, EPAS1, SOCS5, ENSG00000222005, CALM2, EPCAM, MSH6, FOXN2, LOC105374593, PPP1R21, ENSG00000272663, CIMIP6, SPTBN1, RTN4, CCDC88A, CCDC85A, VRK2, AC068193.1, REL, REL-DT, SANBR, XPO1,
LOC107985767, ENSG00000289855, B3GNT2, OTX1, UGP2, ENSG00000289943, AC007880.1, CEP68, LINC02245, RAB1A, ACTR2, ENSG00000273763, LOC105369167, PPP3R1, AC017083.1, APLF, FBXO48, GFPT1, ANXA4, TIMCC, AC022201.2, ADD2, VAX2, ENSG00000277764, NAGK,
AC007881.3, ENSG00000289615, EMX1, FBXO41, ALMS1, ENSG00000285068, DGUOK, ENSG00000257800, RTKN, DOK1, LOXL3, SEMA4F, HK2, POLE4, ENSG00000186854, TMSB10, AC022210.2, RETSAT, ELMOD3, CAPG, SH2D6, AC062037.3, MAT2A, PARTICL, TMEM150A,
ST3GAL5, ENSG00000232504, IMMT, AC009309.1, KDM3A, RNF103, CD8A, EIF2AK3, RPIA, ANKRD36BP2, ZNF892, ENSG00000289370, KCNIP3, ADRA2B, SNRNP200, SEMA4C, VWA3B, PDCL3, MAP4K4, ROSSALIND, UXS1, GCC2, CCDC138, SEPTIN10, SOWAHC,
ACOXL, BCL2L11, TMEM87B, AC093675.1, ZC3H6, SLC20A1, ENSG00000237753, CKAP2L, ENSG00000234997, CCDC93, ENSG00000279227, C1QL2, DBI, C2orf76, TMEM37, PTPN4, TMEM185B, TFCP2L1, RNU4ATAC, ENSG00000265451, NIFK, AC023347.1, ENSG00000290113, MAP3K2, MAP3K2-DT,
MIR4783, SFT2D3, POLR2D, AMMECR1L, SAP130, SMPD4, MZT2B, PTPN18, SMIM39, PLEKHB2, SMPD4BP, MZT2A, GPR39, LYPD1, NCKAP5-AS2, TMEM163, CCNT2, ENSG00000224043, DARS1, DARS1-AS1, CXCR4, AC105402.4, AC079790.1, CACNB4, FMNL2,
ARL6IP6, NR4A2, GPD2, WDSUB1, MARCHF7, AC009961.1, CD302, AC009961.4, RBMS1, GCA, TTC21B, SCN9A, CERS6, SP5, LINC01124, DCAF17, METTL8, DYNC1I2, ITGA6, CDCA7, SP3, GPR155, ENSG00000226853, LINC01116, LINC01117,
NFE2L2, AC079305.1, PDE11A, PRKRA, PJVK, FKBP7, DNAJC10, NAB1, AC006460.2, NABP1, ENSG00000288900, STK17B, HSPE1, HSPD1, HSPE1-MOB4, SATB2, SATB2-AS1, SPATS2L, SGO2, BZW1, BZW1-AS1, CASP8, STRADB, TRAK2, ALS2,
NBEAL1, CYP20A1, ENSG00000289294, RAPH1, CCNYL1, IDH1, IDH1-AS1, BARD1, SNHG31, ATIC, AC092844.1, SMARCAL1, ENSG00000235042, PNKD, TMBIM1, CTDSP1, USP37, CNOT9, BCS1L, ZNF142, WNT6, LOC124906119, LINC01494, MIR375, CFAP65-AS1,
ABCB6, ANKZF1, ATG9A, DNAJB2, PTPRN, ENSG00000232789, DNPEP, DNPEP-AS1, SLC4A3, MRPL44, CUL3, COL4A4, COL4A3, DNER, TRIP12, FBXO36, ITM2C, ENSG00000289018, ALPG, EIF4E2, TIGD1, MIR5001, ENSG00000237126, EFHD1, ESPNL,
ASB1, HDAC4, HDAC4-AS1, ANKMY1, DUSP28, SNED1, ENSG00000225521, ANO7, HDLBP, SEPTIN2, FARP2, LOC105373973, STK25, ENSG00000289555, ING5, ENSG00000235151, ENSG00000233806, LINC03100, ENSG00000291147, NRSN2-AS1, TRIB3, RBCK1, RAD21L1, SNPH, SDCBP2,
SDCBP2-AS1, ZNF343, ENSG00000256566, NOP56, MIR1292, PTPRA, MRPS26, LZTS3, ENSG00000289183, ITPA, ENSG00000289494, SLC4A11, AL109976.1, DNAAF9, ADISSP, MAVS, RNF24, SMOX, RASSF2, PCNA, CDS2, GPCPD1, TMX4, ENSG00000229766, PLCB4,
ANKEF1, AL050403.2, ESF1, NDUFAF5, KIF16B, PCSK2, AL359511.3, BFSP1, DSTN, ZNF133, DTD1, RIN2, AL121761.1, INSM1, KIZ, XRN2, AL117332.1, ENSG00000289431, LOC284788, THBD, NXT1, LINC01431, GZF1, CST13P, CST3,
ACSS1, ENTPD6, ABHD12, GINS1, NINL, NANP, ZNF337-AS1, ZNF337, ENSG00000226465, HM13, HM13-AS1, BCL2L1, ASXL1, NOL4L, NOL4L-AS1, AL133343.1, DNMT3B, MAPRE1, SNTA1, CBFA2T2, CHMP4B, ZNF341-AS1, RALY, RALY-AS1, PIGU,
ACSS2, PROCR, MMP24OS, ENSG00000235214, EIF6, GDF5, CEP250, ERGIC3, PHF20, AL035420.1, NORAD, EPB41L1, TGIF2, DLGAP4-AS1, DSN1, RBL1, AL136172.1, MROH8, RPN2, SRC, BLCAP, AL109614.1, AL359555.2, SNHG11, ARHGAP40,
ACTR5, PPP1R16B, DHX35, ENSG00000261431, AL023803.3, MAFB, PLCG1, PLCG1-AS1, ZHX3, LPIN3, L3MBTL1, MYBL2, TOX2, OSER1, OSER1-DT, CCN5, YWHAB, AL008725.1, PABPC1L, SLPI, DBNDD2, WFDC2, RNU6ATAC38P, UBE2C, PLTP,
ZNF335, SLC12A5, SLC12A5-AS1, SLC35H1, LOC124904917, ELMO2, NCOA3, LINC00494, AL137078.1, ZNFX1, ZFAS1, SNORD12C, ENSG00000274760, ENSG00000277830, KCNB1, B4GALT5, PEDS1-UBE2V1, PEDS1, AL161937.1, LINC01275, PELATON, LINC01271, NFATC2, ZFP64, TSHZ2,
CYP24A1, RTF2, TFAP2C, BMP7, LOC112268270, RBM38, PMEPA1, NKILA, RAB22A, ENSG00000291067, VAPB, ATP5F1E, ENSG00000289837, FAM217B, MIR1257, ENSG00000289236, ENSG00000130703, ADRM1, RPS21, RPS21-DT, ENSG00000275437, RBBP8NL, LOC105372710, ENSG00000174403, MIR1-1HG,
SLCO4A1, AL357033.1, AL357033.3, OGFR, OGFR-AS1, TCFL5, DIDO1, SLC17A9, YTHDF1, CHRNA4, LOC100130587, PPDPF, PTK6, FNDC11, HELZ2, GMEB2, STMN3, TNFRSF6B, ARFRP1, ZGPAT, LIME1, TPD52L2, ENSG00000290226, MIR647, MIR1914,
TCEA2, OPRL1, RGS19, MYT1, PCMTD2, CXADR, MRPL39, ENSG00000156273, TIAM1, SOD1, ENSG00000234509, HUNK, OLIG2, OLIG1, AP000282.1, GART, SON, DONSON, ITSN1, CRYZL1, KCNE1, RCAN1, ENSG00000288711, SETD4, ENSG00000236677,
CBR3, CBR3-AS1, DOP1B, MORC3, AP000692.2, CLDN14-AS1, ENSG00000289221, HLCS, VPS26C, AP001412.1, KCNJ6, ETS2, PSMG1, AF129408.1, BRWD1, ENSG00000255568, GET1, GET1-SH3BGR, ENSG00000184012, ENSG00000227702, AP001619.1, SLC37A1, PKNOX1, PDXK, CSTB,
RRP1, AGPAT3, ENSG00000289546, ENSG00000288593, TRAPPC10, DNMT3L, PFKL, CFAP410, AP001062.2, ENSG00000230061, LRRC3, LRRC3-DT, ENSG00000228709, ENSG00000236382, UBE2G2, ENSG00000236519, SUMO3, PTTG1IP, ENSG00000289009, ITGB2, POFUT2, ENSG00000223768, COL18A1, ENSG00000273796, SLC19A1,
ENSG00000288885, PCBP3, LOC101928796, LSS, MCM3AP-AS1, C21orf58, PCNT, DIP2A, ENSG00000289421, PRMT2, ENSG00000289511, TMEM121B, LINC01664, ADA2, CECR2, MIR648, PEX26, AC016027.1, ENSG00000288683, DGCR5, DGCR2, AC004471.1, GSC2, SLC25A1, HIRA,
MRPL40, AC000068.3, SEPTIN5, TBX1, TXNRD2, COMT, ARVCF, TANGO2, MIR185, TRMT2A, RANBP1, ZDHHC8, CCDC188, LINC00896, RTN4R, PRODHLP, DGCR6L, AC007663.3, ZNF74, MED15, SNAP29, PI4KA, THAP7, THAP7-AS1, TMEM191C,
UBE2L3, LOC107985532, MIR301B, MIR130B, ENSG00000284630, YPEL1, IGLV1-47, IGLV1-44, PRAME, PRAME-AS, GNAZ, ZDHHC8BP, ENSG00000234928, CHCHD10, SMARCB1, DERL3, MIF, SUSD2, SPECC1L, ENSG00000215464, SPECC1L-ADORA2A, ADORA2A, KIAA1671, HPS4, SRRD,
TPST2, MIAT, ENSG00000226912, Z99774.1, MIATNB, ENSG00000275942, ENSG00000276991, ENSG00000227838, PITPNB, TTC28-AS1, ENSG00000277460, TTC28, XBP1, ZNRF3, ZNRF3-AS1, GAS2L1, RASL10A, NEFH, AC000035.1, NIPSNAP1, MTMR3, AC003681.1, LIF-AS1, CASTOR1, SEC14L4,
SLC35E4, DUSP18, MORC2, TUG1, SMTN, INPP5J, LIMK2, PATZ1, DRG1, EIF4ENIF1, AL096701.4, SFI1, PISD, PRR14L, YWHAH, ENSG00000230866, FBXO7, LARGE1, TOM1, AL008635.1, RASD2, RBFOX2, Z95114.4, MIR6819, MYH9,
TXN2, PVALB, Z82185.1, MPST, TST, KCTD17, CARD10, TRIOBP, MICALL1, BAIAP2L2, MAFF, TMEM184B, CSNK1E, KDELR3, DMC1, JOSD1, SUN2, APOBEC3C, ENSG00000284554, LOC101927202, CBX7, LOC124905119, SYNGR1, MIEF1, ATF4,
SACK1F, TNRC6B, ENSG00000261202, ADSL, ENSG00000284431, SGSM3, MRTFA, ST13, XPNPEP3, RBX1, MIR1281, ZC3H7B, TEF, ACO2, TOB2, ENSG00000289841, PHF5A, PMM1, SREBF2, CENPM, SEPTIN3, SMDT1, TCF20, ENSG00000182057, LINC01315,
SERHL, SERHL2, POLDIP3, Z93241.1, RNU12, CYB5R3, ENSG00000274717, ARFGAP3, TTLL1, BIK, TSPO, TTLL12, SHISAL1, RTL6, PRR5, KIAA0930, SIRAL2, FBLN1, ATXN10, WNT7B, LOC124905134, ENSG00000182257, ENSG00000241990, AL121672.3, PPARA,
TTC38, CELSR1, ENSG00000288754, BRD1, ZBED4, ALG12, CRELD2, BX539320.1, PANX2, TRABD, SELENOO, TRABD-AS1, MAPK12, CR559946.1, PPP6R2, SBF1, NCAPH2, LMF2, SCO2, SYCE3, CHKB, CHKB-DT, MAPK8IP2, ARSA, ENSG00000289244,
ENSG00000251322, ENSG00000224318, CRBN, BHLHE40, LMCD1, ENSG00000227110, THUMPD3-AS1, CPNE9, BRPF1, OGG1, CAMK1, TADA3, ARPC4, ARPC4-TTLL3, IL17RC, ENSG00000288550, PRRT3, SEC13, TAMM41, SYN2, MKRN2, IQSEC1, HDAC11, HDAC11-AS1, TMEM43,
XPC, LSM3, SLC6A6, NR2C2, FGD5-AS1, RBSN, ENSG00000289750, ANKRD28, AC090945.1, DPH3, OXNAD1, TBC1D5, LOC105376975, RAB5A, EFHB, KAT2B, ENSG00000223791, THRB, ENSG00000228791, ENSG00000272554, NGLY1, OSBPL10, ZNF860, DYNC1LI1, CNOT10,
GLB1, TMPPE, CRTAP, SUSD5, FBXL2, LOC124909362, UBP1, CLASP2, PDCD6IP, PDCD6IP-DT, STAC, DCLK3, MLH1, EPM2AIP1, LRRFIP2, ENSG00000290046, VILL, PLCD1, OXSR1, ACVR2B, ACVR2B-AS1, WDR48, SCN11A, AC092053.2, ZNF621,
CTNNB1, TRAK1, CCK, AC018358.1, SS18L2, SEC22C, ENSG00000289558, ANO10, AC006058.3, TCAIM, AC104187.1, ZNF501, LARS2, LIMD1, ALS2CL, NBEAL2, PTPN23, PTPN23-DT, SCAP, CSPG5, DHX30, NME6, ENSG00000289043, CCDC51, TMA7,
ENSG00000164053, AC134772.1, PFKFB4, COL7A1, CELSR3, ENSG00000228350, IP6K2, PRKAR2A, PRKAR2A-AS1, SLC25A20, WDR6, DALRD3, NDUFAF3, IMPDH2, AC137630.3, QRICH1, ENSG00000290315, LAMB2, KLHDC8B, USP4, GPX1, RHOA, TCTA, ENSG00000290318, NICN1,
ENSG00000283189, DAG1, APEH, GMPPB, INKA1, MST1R, AC105935.1, RBM6, MIR5787, GNAI2, U73169.1, SEMA3B, IFRD2, HYAL3, NAA80, RASSF1, RASSF1-AS1, HEMK1, CISH, MAPKAPK3, TEX264, LOC124906237, GRM2, ABHD14B, ACY1,
DUSP7, POC1A, GLYCTK, PHF7, BAP1, DCP1A, CHDH, IL17RB, SELENOK, ENSG00000289063, CACNA2D3, TASOR, ARHGEF3, APPL1, HESX1, DENND6A, DENND6A-DT, FLNB, RPP14, HTD2, CFAP20DC, ENSG00000243295, CEP15, PTPRG-AS1, CADPS,
LRIG1, PPP4R2, EVA1CP5, FAM86DP, LINC02018, ENSG00000241622, GBE1, CGGBP1, ZNF654, LOC128031834, RIOX2, AC026100.1, CLDND1, CLDND1-AS1, CPOX, ST3GAL6, ENSG00000239445, NIT2, TOMM70, LNP1, SENP7, PCNP, ZBTB11, ZBTB11-AS1, NFKBIZ,
ALCAM, NECTIN3, ENSG00000242242, C3orf52, RMP64, NEPRO-AS1, ZBTB20, AC026341.1, ENSG00000288896, AC092468.1, B4GALT4, ARHGAP31-AS1, TIMMDC1, ENSG00000272662, GSK3B-DT, LRRC58, BTNL12P, KPNA1, LOC107984000, PARP9, DTX3L, HSPBAP1, PDIA5, CCDC14, 7SK,
ENSG00000280042, ITGB5, HEG1, SNX4, FAM86JP, LINC02614, AC092903.2, SLC41A3, SLC41A3-AS1, CHST13, ENSG00000288769, ABTB1, SEC61A1, RUVBL1, EEFSEC, RPN1, RAB43, HMCES, AC137695.3, ENSG00000206417, H1-10, PLXND1, TMCC1, TMCC1-DT, FAM86HP,
ENSG00000249846, PIK3R4, ASTE1, NEK11, NUDT16, NUDT16-DT, DNAJC13, AMOTL2, ANAPC13, CEP63, ENSG00000288700, STAG1, SLC35G2, ARMC8, CEP70, FAIM, SLC25A36, RASA2, TRPC1, AC072028.1, PAQR9, PAQR9-AS1, DIPK2A, PLSCR4, HLTF,
HLTF-AS1, HPS3, COMMD2, RNF13, PFN2, SERP1, EIF2A, SIAH2, ENSG00000289005, MBNL1, MBNL1-AS1, P2RY1, ENSG00000289885, RAP2B, AC117394.2, SLC33A1, ENSG00000284952, LOC105374174, TIPARP, ENSG00000240875, CCNL1, RNA5SP146, AC092944.1, VEPH1, IQCJ-SCHIP1,
IL12A, TRIM59, TRIM59-IFT80, PPM1L, PDCD10, GOLIM4, AC069243.1, ENSG00000206120, TERC, Telomerase-vert, MYNN, SEC62, FHL1P1, PHC3, EIF5A2, AC061708.1, FNDC3B, ECT2, PIK3CA, PIK3CA-DT, ZNF639, MFN1, USP13, FXR1, MCCC1,
MCF2L2, SNHG33, KLHL24, EIF4G1, POLR2H, ENSG00000283625, MAGEF1, LOC107986163, VPS8, DNAJB11, TBCCD1, EIF4A2, AC112907.3, ST6GAL1, RPL39L, TPRG1, ENSG00000234076, CCDC50, UTS2B, FGF12-AS2, PLAAT1, OPA1, EEF1A1P23, ENSG00000229155, LINC02026,
ENSG00000289385, ENSG00000214145, ENSG00000231770, TMEM44, ENSG00000229334, LINC01972, LINC01968, LOC124909475, ACAP2, PPP1R2, AC069213.1, APOD, SDHAP2, MUC4, TNK2, ENSG00000224614, DYNLT2B, TM4SF19-AS1, ENSG00000272741, UBXN7, UBXN7-AS1, FBXO45, WDR53, ENSG00000232065, PIGX,
CEP19, MELTF, RUBCN, ATP5ME, MYL5, SLC49A3, PCGF3, PCGF3-AS1, ENSG00000289983, TMEM175, GAK, IDUA, FGFRL1, ENSG00000215367, ENSG00000273179, CTBP1-AS, CTBP1, MAEA, UVSSA, AC147067.1, SLBP, FGFR3, NSD2, NICOL1, POLN,
HAUS3, ENSG00000290263, RNF4, FAM193A, TNIP2, SH3BP2, ADD1, SLC75A1, ENSG00000249673, HTT, HTT-AS, RGS12, DOK7, FAM86EP, ENSG00000253917, LYAR, ZBTB49, NSG1, CRMP1, PPP2R2C, MAN2B2, S100P, ENSG00000279859, ENSG00000287331, KIAA0232,
TBC1D14, TADA2B, GRPEL1, ENSG00000245468, ABLIM2, ENSG00000290015, SH3TC1, HTRA3, GPR78, CPZ, FAM86KP, LOC105369250, WDR1, RNA5SP155, CPEB2, LAP3, SLIT2, DHX15, ZCCHC4, ANAPC4, RBPJ, TBC1D19, RELL1, AC098680.2, KLF3,
ENSG00000231160, FAM114A1, MIR574, RFC1, UGDH, UGDH-AS1, SMIM14, SMIM14-DT, N4BP2, ENSG00000205794, RBM47, UCHL1, SLC30A9, ENSG00000285454, ATP8A1, ENSG00000260519, COMMD8, LOC107986277, CORIN, NIPAL1, CNGA1, TEC, SLAIN2, DCUN1D4, SNORA26,
DANCR, LOC107986281, MIR4449, AC104066.4, RASL11B, FIP1L1, ENSG00000282278, KIT, TMEM165, SRD5A3-AS1, EXOC1, PAICS, PPAT, REST, CENPC, UBA6, UBA6-DT, RUFY3, GRSF1, MOB1B, MOB1B-AS1, DCK, CXCL1, MTHFD2L, AC093677.2
